# positive regulation of leukocyte adhesion to vascular endothelial cell

Organism: Sus scrofa
Source: Gene Ontology annotations
Aspect: biological process
Evidence codes: IEA electronic annotation; ISS sequence or structural similarity

Any process that activates or increases the frequency, rate or extent of leukocyte adhesion to vascular endothelial cell.

Genes annotated directly (1):
- ITGB2 (integrin subunit beta 2): involved in, ISS

Genes annotated directly: involved in, IEA (9):
ETS1, FUT7, IRAK1, MDK, NFAT5, RELA, RHOA, TNF, TRAF6

Further genes annotated to more specific terms (8):
- ALOX5 (arachidonate 5-lipoxygenase)
- FUT4 (fucosyltransferase 4)
- GCNT1 (glucosaminyl (N-acetyl) transferase 1)
- SELP (selectin P)
- CHST2 (carbohydrate sulfotransferase 2)
- EPHA4 (EPH receptor A4)
- EFNB2 (ephrin B2)
- SELE (selectin E)

Identifier: GO:1904996
Synonyms: up regulation of leukocyte adhesion to vascular endothelial cell; up-regulation of leukocyte adhesion to vascular endothelial cell; upregulation of leukocyte adhesion to vascular endothelial cell
Parent terms: is a positive regulation of leukocyte cell-cell adhesion; is a regulation of leukocyte adhesion to vascular endothelial cell
Regulates: positively regulates leukocyte adhesion to vascular endothelial cell
Child terms with annotated genes: positive regulation of leukocyte tethering or rolling (5); positive regulation of leukocyte adhesion to arterial endothelial cell (4)
